# regulation of oskar mRNA translation

Organism: Drosophila melanogaster
Source: Gene Ontology annotations
Aspect: biological process
Evidence codes: IMP mutant phenotype; TAS traceable author statement

Any process that modulates the frequency, rate or extent of oskar mRNA translation. To ensure the localization of Oskar protein at the posterior pole of the oocyte, translation of oskar mRNA is repressed during its transport to the posterior pole and activated upon localization of the mRNA at the posterior cortex.

Genes annotated directly (6):
- aub (aubergine): involved in, TAS PMID:10449356; TAS PMID:11700288
- egl (egalitarian): involved in, IMP PMID:27017624
- osk (oskar): involved in, TAS PMID:10449356
- stau (staufen): involved in, TAS PMID:10449356
- Syp (Syncrip): involved in, IMP PMID:23213441
- vas (vasa): involved in, TAS PMID:10449356

Further genes annotated to more specific terms (11):
cup, Hrb27C, bru1, orb, BicC, apt, smg, elav, krimp, heph, Mkrn1

Identifier: GO:0046011
Parent terms: is a regulation of translation
Child terms with annotated genes: negative regulation of oskar mRNA translation (9); positive regulation of oskar mRNA translation (5)
